# snRNA binding

Organism: Homo sapiens
Source: miEAA, miRPathDB GO Molecular function mature

microRNAs (8):
hsa-miR-548ax, hsa-miR-6730-3p, hsa-miR-548ao-5p, hsa-let-7b-5p, hsa-miR-27b-3p, hsa-miR-198, hsa-miR-548at-5p, hsa-miR-193b-3p
